Organism: Bos taurus
Source: Gene Ontology annotations
Aspect: molecular function
Evidence codes: IBA biological aspect of ancestor; IEA electronic annotation

Genes annotated directly (2):
- MRAP (melanocortin 2 receptor accessory protein): enables, IBA
- MRAP2 (melanocortin 2 receptor accessory protein 2): enables, IEA

GO term: corticotropin hormone receptor binding
Binding to a corticotropin hormone receptor.
Identifier: GO:0031780
Synonyms: ACTH receptor binding; adrenocorticotropin hormone receptor binding; adrenocorticotropin receptor binding; corticotropin receptor binding
Parent terms: is a melanocortin receptor binding
